carnitine O-acyltransferase activity
Saccharomyces cerevisiae S288C, Gene Ontology annotations

Catalysis of the transfer of an acyl group to an oxygen atom on the carnitine molecule.

Identifier: GO:0016406
Parent terms: is a acyltransferase activity, transferring groups other than amino-acyl groups
Child terms with annotated genes: carnitine O-acetyltransferase activity (3); carnitine O-palmitoyltransferase activity (1)
Aspect: molecular function
Evidence codes: IEA electronic annotation

Genes annotated directly (1):
- YAT2 (carnitine O-acetyltransferase YAT2): enables, IEA

Further genes annotated to more specific terms (2):
- CAT2 (carnitine O-acetyltransferase CAT2)
- YAT1 (carnitine O-acetyltransferase YAT1)
